IFI44 (Homo sapiens): relations recorded in MSigDB transcription factor motif sets

IFI44 has its expression controlled by IRF1; IRF8; STAT1; STAT2.